mesenchymal cell differentiation
Mus musculus, miEAA, miRPathDB GO Biological process mature

microRNAs (1):
mmu-miR-501-5p
